Organism: Homo sapiens
Source: DisGeNET, all sources
Class: Disease or Syndrome

Score 0.3 or more (2):
- TGFB1 (transforming growth factor beta 1)
- IFT122 (intraflagellar transport 122)

Score 0.1 to 0.3 (8):
MITF, TNFSF11, CA2, GNAS, TBXAS1, STX16, SOST, TMEM165

Score below 0.1, mostly text-mined (24):
APOE, MAPT, AGTR1, ALB, BGLAP, COL1A2, CSF2, DPEP1, LAMC2, LGALS1, MYD88, RYR1, S100B, SNCA, TRBV20OR9-2, TGFBR2, TLR4, VEGFA, SH2B3, CD226, NOX4, IRAK4, WDR35, WDR19

Disease: Camurati-Engelmann Syndrome
UMLS: C0011989
